Disease: Cooks syndrome
Species: Homo sapiens
Database: GenCC gene-disease validity submissions
Identifier: MONDO:0007134

Genes (1):
- SOX9 (SRY-box transcription factor 9): limited (autosomal dominant, ClinGen) PMID:3978841 PMID:7473658
